Phenotype: egg retention
Species: Caenorhabditis elegans
Database: WormBase phenotype annotations
Description: Eggs are retained in the uterus at a later stage when compared with control animals.
Identifier: WBPhenotype:0000545
Parent terms: is a egg laying defective
Child terms with annotated genes: bloated (95); late stage egg laid (5)

Genes whose perturbation gives this phenotype (50):
- egl-4 (cGMP-dependent protein kinase;cGMP-dependent protein kinase egl-4): (allele) WBPaper00000635; (allele) WBPaper00004310
- tph-1 (Biopterin-dependent aromatic amino acid hydroxylase family profile domain-containing protein): (allele) WBPaper00028900
- egl-35: (allele) WBPaper00000635
- hlh-8 (Twist-related protein): (allele) WBPaper00051023
- unc-31 (Calcium-dependent secretion activator): (allele) WBPaper00000635
- egl-30 (Guanine nucleotide-binding protein subunit alpha): (allele) WBPaper00000914; (allele) WBPaper00050796
- syd-9 (Zinc finger protein syd-9): (allele) WBPaper00027711
- bpr-2: (allele) WBPaper00024241
- vav-1 (Protein vav;Protein vav-1): (allele) WBPaper00026850
- egl-6 (G-protein coupled receptors family 1 profile domain-containing protein): (allele) WBPaper00000635
- fahd-1 (Oxaloacetate tautomerase fahd-1, mitochondrial): (allele) WBPaper00048422
- duox-2 (NAD(P)H oxidase (H2O2-forming)): (RNAi) WBPaper00004841
- egl-14: (allele) WBPaper00000635
- apl-1 (Amyloid-beta-like protein): (allele) WBPaper00040923
- fcd-2 (FANCD2): (allele) WBPaper00028819
- unc-119 (Protein unc-119): (allele) WBPaper00002632
- syd-2 (Liprin-alpha): (allele) WBPaper00032993
- fis-1 (FIS1-related protein fis-1): (allele) WB:WBVar00250830
- egl-32: (allele) WBPaper00000635
- Y53H1C.12: (allele) WBPaper00035880
- immt-1 (MICOS complex subunit MIC60-1): (allele) WB:WBVar00250697
- daf-8 (Smad protein daf-8): (allele) WBPaper00000635
- syd-1 (Rho GTPase-activating protein syd-1): (allele) WBPaper00032993
- sao-1 (GYF domain-containing protein;Suppressor of aph-1): (allele) WBPaper00040544
- unc-38 (Acetylcholine receptor subunit alpha-type unc-38): (allele) WBPaper00000484
- lin-42 (PAS domain-containing protein;Period protein homolog lin-42): (RNAi) WBPaper00028283
- egl-12: (allele) WBPaper00000635
- png-1 (Peptide-N(4)-(N-acetyl-beta-glucosaminyl)asparagine amidase): (allele) WBPaper00035880
- ftt-2 (14-3-3 domain-containing protein;14-3-3-like protein 2): (RNAi) WBPaper00027682
- hmg-1.2 (High mobility group protein 1.2): (allele) WBPaper00003453
- ser-1 (G-protein coupled receptors family 1 profile domain-containing protein): (allele) WBPaper00028900
- egl-9 (Hypoxia-inducible factor prolyl hydroxylase): (allele) WBPaper00000635
- egl-10 (Regulator of G-protein signaling egl-10): (allele) WBPaper00000635; (allele) WBPaper00035489
- egl-1 (Programmed cell death activator egl-1): (allele) WBPaper00000635
- egl-3 (Neuroendocrine convertase 2): (allele) WBPaper00000635
- egl-2 (Potassium voltage-gated channel protein eag): (allele) WBPaper00000635
- unc-43 (Calcium/calmodulin-dependent protein kinase II association-domain domain-containing protein;Calcium/calmodulin-dependent protein kinase type II): (allele) WBPaper00000914
- F53G12.18 (Nematode cuticle collagen N-terminal domain-containing protein): (RNAi) WBPaper00004841
- rab-3 (Ras-related protein Rab-3): (allele) WBPaper00027711
- ZK1290.18 (ncRNA): (allele) WBPaper00028900
- egl-11: (allele) WBPaper00000635
- bli-3 (Dual oxidase 1): (RNAi) WBPaper00004841
- osm-11 (Notch ligand osm-11): (allele) WBPaper00032102
- egl-47 (putative G-protein coupled receptor egl-47): (allele) WBPaper00035082
- unc-63 (Acetylcholine receptor subunit alpha-type unc-63): (allele) WBPaper00000484
- W02B3.8 (ncRNA): (allele) WBPaper00050796
- grk-2 (G protein-coupled receptor kinase 2): (allele) WBPaper00050796
- egl-40: (allele) WBPaper00000635
- daf-14 (Smad-related protein daf-14): (allele) WBPaper00000635
- egl-21 (Carboxypeptidase E): (allele) WBPaper00000635

Further genes annotated to more specific terms (75):
adr-1 alg-1 C08C3.7 cbp-1 cdr-1 daf-1 daf-4 daf-7 egl-13 egl-15 egl-17 egl-18 egl-19 egl-20 egl-23 egl-24 egl-26 egl-27 egl-28 egl-31 egl-33 egl-34 egl-36 egl-37 egl-38
egl-42 egl-43 egl-44 egl-45 egl-46 egl-5 egl-7 egl-8 F55A8.7 flr-5 gpla-1 her-1 hsf-1 ife-4 jun-1 kin-2 kin-4 let-60 lin-29 lin-7 mtm-3 ned-8 nmgp-1 numr-1 ost-1
paqr-2 phm-2 pnc-1 sbp-1 sdc-1 sel-10 sel-12 shc-1 snx-1 sqv-1 sqv-2 sqv-3 sqv-4 sqv-6 sqv-7 sqv-8 ubc-12 ula-1 unc-16 unc-53 unc-54 unc-59 unc-85 unc-86 utx-1
